Set: ZOLEDRONIC ACID ANHYDROUS
Species: Homo sapiens
Database: Harmonizome dataset DGIdb Drug Targets 2026
Link: https://dgidb.org/results?searchType=drug&searchTerms=ZOLEDRONIC ACID ANHYDROUS
Set type: drug
Association: protein-drug associations by data aggregation and curation
Measurement: association by data aggregation

Genes (15):
- PPCDC (phosphopantothenoylcysteine decarboxylase)
- IBSP (integrin binding sialoprotein)
- COL1A1 (collagen type I alpha 1 chain)
- TNFRSF11B (TNF receptor superfamily member 11b)
- TNFRSF11A (TNF receptor superfamily member 11a)
- FDPS (farnesyl diphosphate synthase)
- SPP1 (secreted phosphoprotein 1)
- CYP2C8 (cytochrome P450 family 2 subfamily C member 8)
- SIRT1 (sirtuin 1)
- GGPS1 (geranylgeranyl diphosphate synthase 1)
- EML4 (EMAP like 4)
- PLAU (plasminogen activator, urokinase)
- MMP2 (matrix metallopeptidase 2)
- ALK (ALK receptor tyrosine kinase)
- ERBB2 (erb-b2 receptor tyrosine kinase 2)
